gyrate atrophy
Danio rerio, Alliance of Genome Resources disease annotations

Progressive, autosomal recessive, diffuse atrophy of the choroid, pigment epithelium, and sensory retina that begins in childhood.

Identifier: DOID:1415
Synonyms: GACR; gyrate atrophy of choroid and retina; Gyrate Atrophy of Choroid and Retina with Pyridoxine-Responsive Ornithinemia; gyrate atrophy of the choroid and/or retina; Gyrate Atrophy of the Choroid and Retina; gyrate atrophy of the retina
Parent terms: is a choroid disease; is a Hereditary Eye Diseases
Evidence codes: IEA electronic annotation

Associated genes (1):
- oat (ornithine aminotransferase): implicated via orthology, IEA based on OAT (Hsa), Oat (Mmu)
